Organism: Homo sapiens
Source: miEAA, GO Annotations indirect mature

microRNAs (638):
hsa-miR-551b-5p, hsa-miR-200c-3p, hsa-miR-5197-3p, hsa-miR-3190-3p, hsa-miR-32-5p, hsa-miR-488-5p, hsa-miR-3973, hsa-miR-670-3p, hsa-miR-4284, hsa-miR-3154, hsa-miR-1297, hsa-miR-6856-5p, hsa-miR-1185-5p, hsa-miR-1913, hsa-miR-4476, hsa-miR-150-5p, hsa-miR-202-5p, hsa-miR-3189-5p, hsa-miR-149-3p, hsa-miR-6776-5p, hsa-miR-3064-5p, hsa-miR-4524b-5p, hsa-miR-33b-5p, hsa-miR-548aj-3p, hsa-miR-3153,
hsa-miR-4519, hsa-miR-548u, hsa-miR-141-3p, hsa-miR-7159-5p, hsa-miR-21-3p, hsa-miR-548as-5p, hsa-miR-4306, hsa-miR-4654, hsa-miR-4725-3p, hsa-miR-4652-5p, hsa-miR-4478, hsa-miR-6867-3p, hsa-miR-505-5p, hsa-miR-5571-5p, hsa-miR-5706, hsa-miR-380-5p, hsa-miR-5196-5p, hsa-miR-192-5p, hsa-miR-766-3p, hsa-miR-6757-3p, hsa-miR-146a-3p, hsa-miR-301b-5p, hsa-miR-1299, hsa-miR-5787, hsa-miR-513c-3p,
hsa-miR-17-5p, hsa-miR-548az-3p, hsa-miR-335-5p, hsa-miR-30c-5p, hsa-miR-1224-5p, hsa-miR-4524a-5p, hsa-miR-6737-5p, hsa-miR-9500, hsa-miR-539-5p, hsa-miR-3611, hsa-miR-2117, hsa-miR-186-5p, hsa-miR-3692-3p, hsa-miR-561-3p, hsa-miR-6871-5p, hsa-miR-761, hsa-miR-4512, hsa-miR-4799-3p, hsa-miR-1271-3p, hsa-let-7c-5p, hsa-miR-513c-5p, hsa-miR-1227-3p, hsa-miR-203a-3p, hsa-miR-6505-5p, hsa-miR-1915-3p,
hsa-miR-485-5p, hsa-miR-3689b-3p, hsa-miR-4436b-3p, hsa-miR-10b-3p, hsa-miR-6513-3p, hsa-miR-5193, hsa-miR-98-3p, hsa-miR-15a-5p, hsa-miR-3143, hsa-miR-4632-5p, hsa-miR-6781-5p, hsa-miR-7-1-3p, hsa-miR-7851-3p, hsa-miR-1253, hsa-miR-642b-3p, hsa-miR-548a-3p, hsa-miR-1257, hsa-miR-577, hsa-miR-7844-5p, hsa-miR-137-3p, hsa-miR-34c-5p, hsa-miR-6505-3p, hsa-miR-3202, hsa-miR-4274, hsa-miR-7977,
hsa-miR-593-5p, hsa-miR-524-3p, hsa-miR-5190, hsa-miR-3127-3p, hsa-miR-888-3p, hsa-miR-6883-5p, hsa-miR-4500, hsa-let-7f-1-3p, hsa-miR-548a-5p, hsa-miR-18a-3p, hsa-miR-363-3p, hsa-miR-195-3p, hsa-miR-516b-5p, hsa-miR-4533, hsa-miR-6510-5p, hsa-miR-4659a-3p, hsa-miR-520g-3p, hsa-miR-3200-3p, hsa-miR-6759-5p, hsa-miR-4534, hsa-miR-4639-3p, hsa-miR-6721-5p, hsa-miR-6086, hsa-miR-7703, hsa-miR-3942-3p,
hsa-miR-6868-3p, hsa-miR-497-5p, hsa-miR-6835-3p, hsa-miR-6780a-3p, hsa-miR-375-3p, hsa-miR-550a-5p, hsa-miR-3929, hsa-miR-517c-3p, hsa-miR-17-3p, hsa-miR-1914-3p, hsa-miR-4664-5p, hsa-miR-140-3p, hsa-miR-548ak, hsa-miR-5693, hsa-miR-582-5p, hsa-miR-27b-3p, hsa-miR-124-3p, hsa-miR-548ar-3p, hsa-miR-4275, hsa-miR-3190-5p, hsa-miR-3122, hsa-miR-6879-5p, hsa-miR-21-5p, hsa-miR-19a-3p, hsa-miR-7-2-3p,
hsa-let-7b-3p, hsa-miR-194-5p, hsa-miR-221-5p, hsa-miR-6851-5p, hsa-miR-6788-5p, hsa-miR-6776-3p, hsa-let-7b-5p, hsa-miR-6856-3p, hsa-miR-548b-5p, hsa-miR-30c-1-3p, hsa-miR-4516, hsa-miR-6811-3p, hsa-miR-6718-5p, hsa-miR-1324, hsa-miR-26a-5p, hsa-miR-7111-3p, hsa-miR-4795-3p, hsa-miR-877-3p, hsa-miR-30c-2-3p, hsa-miR-942-3p, hsa-miR-6504-3p, hsa-miR-30d-3p, hsa-miR-4323, hsa-miR-423-3p, hsa-let-7f-2-3p,
hsa-miR-548aq-3p, hsa-miR-548ay-5p, hsa-miR-151b, hsa-miR-944, hsa-miR-6748-5p, hsa-miR-6516-5p, hsa-miR-1-3p, hsa-miR-615-3p, hsa-miR-193b-3p, hsa-miR-4650-3p, hsa-miR-583, hsa-miR-3976, hsa-miR-548p, hsa-miR-4720-5p, hsa-miR-183-5p, hsa-miR-6741-5p, hsa-miR-7850-5p, hsa-miR-643, hsa-miR-525-3p, hsa-miR-3921, hsa-miR-19a-5p, hsa-miR-1238-3p, hsa-miR-1248, hsa-miR-25-5p, hsa-let-7a-5p,
hsa-miR-548j-5p, hsa-miR-6863, hsa-miR-16-2-3p, hsa-miR-4668-5p, hsa-miR-5588-5p, hsa-miR-25-3p, hsa-miR-6735-5p, hsa-miR-1245b-3p, hsa-miR-922, hsa-miR-550a-3-5p, hsa-miR-5089-5p, hsa-let-7a-3p, hsa-miR-3150b-3p, hsa-miR-301a-5p, hsa-let-7c-3p, hsa-miR-559, hsa-miR-6809-3p, hsa-miR-4252, hsa-miR-1304-5p, hsa-miR-4729, hsa-miR-15b-5p, hsa-miR-3613-3p, hsa-miR-8088, hsa-miR-8052, hsa-miR-4668-3p,
hsa-miR-1277-3p, hsa-miR-4722-5p, hsa-miR-24-3p, hsa-miR-5681a, hsa-miR-215-5p, hsa-miR-6778-5p, hsa-miR-4999-3p, hsa-miR-5680, hsa-miR-4689, hsa-miR-8485, hsa-miR-1293, hsa-miR-4496, hsa-miR-7106-5p, hsa-miR-5093, hsa-miR-208b-5p, hsa-miR-5094, hsa-miR-4802-5p, hsa-miR-503-5p, hsa-miR-222-3p, hsa-miR-329-5p, hsa-miR-1185-2-3p, hsa-miR-455-3p, hsa-miR-144-3p, hsa-miR-548aq-5p, hsa-miR-744-5p,
hsa-miR-1468-3p, hsa-miR-5582-3p, hsa-let-7i-3p, hsa-miR-429, hsa-miR-587, hsa-miR-4536-5p, hsa-miR-484, hsa-miR-6876-5p, hsa-miR-505-3p, hsa-miR-6124, hsa-miR-7162-3p, hsa-miR-6756-5p, hsa-miR-383-3p, hsa-miR-3617-5p, hsa-miR-6514-3p, hsa-miR-4277, hsa-miR-6499-5p, hsa-miR-6819-5p, hsa-miR-6739-5p, hsa-miR-342-3p, hsa-miR-4291, hsa-miR-6838-5p, hsa-miR-374b-3p, hsa-miR-4782-5p, hsa-miR-3915,
hsa-miR-3192-5p, hsa-miR-4531, hsa-miR-488-3p, hsa-miR-4728-3p, hsa-miR-320e, hsa-miR-548g-3p, hsa-miR-624-3p, hsa-miR-7843-5p, hsa-miR-548l, hsa-miR-548ae-5p, hsa-miR-6742-5p, hsa-miR-218-5p, hsa-miR-6799-5p, hsa-miR-4430, hsa-miR-34a-3p, hsa-miR-449c-3p, hsa-miR-6732-3p, hsa-miR-3916, hsa-miR-646, hsa-miR-4536-3p, hsa-miR-1270, hsa-miR-26b-5p, hsa-miR-524-5p, hsa-miR-34a-5p, hsa-miR-16-5p,
hsa-miR-6747-5p, hsa-miR-5699-5p, hsa-miR-148a-3p, hsa-miR-3622b-5p, hsa-miR-6842-3p, hsa-miR-16-1-3p, hsa-miR-651-5p, hsa-miR-6752-3p, hsa-miR-4653-5p, hsa-miR-6766-5p, hsa-miR-6880-5p, hsa-miR-548e-5p, hsa-miR-548ap-5p, hsa-miR-4261, hsa-miR-4769-5p, hsa-miR-4779, hsa-miR-6832-5p, hsa-miR-3652, hsa-miR-6780b-5p, hsa-miR-3926, hsa-miR-501-5p, hsa-miR-1295a, hsa-miR-3529-5p, hsa-miR-6738-5p, hsa-miR-129-5p,
hsa-miR-3678-3p, hsa-miR-548ab, hsa-miR-1185-1-3p, hsa-miR-18b-5p, hsa-miR-4307, hsa-miR-3605-5p, hsa-miR-873-5p, hsa-miR-4296, hsa-miR-99b-5p, hsa-miR-3684, hsa-miR-200b-3p, hsa-miR-4716-3p, hsa-miR-342-5p, hsa-miR-33a-5p, hsa-miR-455-5p, hsa-miR-1273h-5p, hsa-miR-7-5p, hsa-miR-199a-5p, hsa-miR-377-5p, hsa-miR-4272, hsa-miR-520h, hsa-miR-337-3p, hsa-miR-494-3p, hsa-miR-6747-3p, hsa-miR-3924,
hsa-miR-143-5p, hsa-miR-548an, hsa-miR-4747-5p, hsa-miR-6508-5p, hsa-miR-4505, hsa-miR-4440, hsa-miR-181b-5p, hsa-miR-371b-5p, hsa-miR-887-5p, hsa-miR-6077, hsa-miR-4325, hsa-miR-6769a-5p, hsa-miR-8082, hsa-miR-548n, hsa-miR-371a-5p, hsa-miR-6781-3p, hsa-miR-98-5p, hsa-miR-7113-3p, hsa-miR-545-3p, hsa-miR-548c-3p, hsa-miR-4802-3p, hsa-miR-10a-5p, hsa-miR-363-5p, hsa-miR-4663, hsa-miR-5007-3p,
hsa-miR-6513-5p, hsa-miR-6778-3p, hsa-miR-5690, hsa-miR-490-3p, hsa-miR-653-3p, hsa-miR-379-5p, hsa-miR-6889-3p, hsa-miR-6841-3p, hsa-miR-3913-5p, hsa-miR-3199, hsa-miR-3679-5p, hsa-miR-660-3p, hsa-miR-30e-3p, hsa-miR-3163, hsa-miR-3662, hsa-miR-584-3p, hsa-miR-6828-5p, hsa-miR-5685, hsa-miR-3606-3p, hsa-miR-106a-3p, hsa-miR-378a-5p, hsa-miR-5194, hsa-miR-1249-3p, hsa-miR-6794-5p, hsa-miR-6081,
hsa-miR-5692a, hsa-miR-550b-2-5p, hsa-miR-4784, hsa-miR-423-5p, hsa-miR-1277-5p, hsa-miR-520d-5p, hsa-miR-95-5p, hsa-miR-4651, hsa-miR-6499-3p, hsa-miR-3672, hsa-miR-204-3p, hsa-miR-548y, hsa-miR-6884-5p, hsa-miR-6783-5p, hsa-miR-493-3p, hsa-miR-578, hsa-miR-4768-3p, hsa-miR-1237-3p, hsa-miR-340-5p, hsa-miR-769-5p, hsa-miR-3115, hsa-miR-548w, hsa-miR-1283, hsa-miR-130b-5p, hsa-miR-30a-3p,
hsa-miR-2355-5p, hsa-miR-99a-5p, hsa-miR-10b-5p, hsa-miR-8087, hsa-miR-331-3p, hsa-miR-6888-5p, hsa-miR-4484, hsa-miR-514b-5p, hsa-miR-548h-5p, hsa-miR-548ae-3p, hsa-miR-6796-5p, hsa-let-7g-5p, hsa-miR-1229-3p, hsa-miR-4761-3p, hsa-miR-1256, hsa-miR-526b-5p, hsa-miR-4648, hsa-miR-631, hsa-miR-181d-5p, hsa-miR-96-5p, hsa-miR-92a-3p, hsa-miR-3133, hsa-miR-548f-3p, hsa-miR-548e-3p, hsa-miR-3679-3p,
hsa-miR-4662a-5p, hsa-miR-8077, hsa-miR-3619-5p, hsa-miR-4276, hsa-miR-195-5p, hsa-miR-6764-5p, hsa-miR-5011-5p, hsa-miR-3125, hsa-miR-8066, hsa-miR-216b-3p, hsa-miR-203b-5p, hsa-miR-2467-3p, hsa-miR-608, hsa-miR-5585-5p, hsa-miR-3175, hsa-miR-8085, hsa-miR-5703, hsa-miR-5010-3p, hsa-miR-510-3p, hsa-miR-6731-5p, hsa-miR-2392, hsa-miR-3121-3p, hsa-miR-517b-3p, hsa-miR-6504-5p, hsa-miR-4465,
hsa-miR-410-3p, hsa-miR-875-3p, hsa-miR-658, hsa-miR-30b-3p, hsa-miR-4713-5p, hsa-miR-1233-5p, hsa-miR-198, hsa-miR-6730-5p, hsa-miR-6779-5p, hsa-miR-6730-3p, hsa-miR-5100, hsa-miR-4537, hsa-let-7i-5p, hsa-miR-3975, hsa-miR-3179, hsa-miR-4483, hsa-miR-4703-3p, hsa-miR-4262, hsa-miR-3674, hsa-miR-202-3p, hsa-miR-7160-5p, hsa-miR-4304, hsa-miR-513a-3p, hsa-miR-126-5p, hsa-miR-181c-5p,
hsa-miR-4460, hsa-miR-6756-3p, hsa-miR-563, hsa-miR-6777-5p, hsa-miR-6733-5p, hsa-miR-548bb-5p, hsa-miR-517a-3p, hsa-miR-621, hsa-miR-617, hsa-miR-596, hsa-miR-4758-3p, hsa-miR-616-5p, hsa-miR-6798-5p, hsa-miR-92b-3p, hsa-miR-4680-3p, hsa-miR-6134, hsa-miR-5689, hsa-miR-548c-5p, hsa-miR-5683, hsa-miR-6769b-5p, hsa-miR-4793-3p, hsa-miR-6858-5p, hsa-let-7f-5p, hsa-miR-7159-3p, hsa-miR-214-3p,
hsa-miR-4753-3p, hsa-miR-6889-5p, hsa-miR-6881-3p, hsa-miR-3689a-3p, hsa-miR-6875-3p, hsa-miR-421, hsa-miR-7515, hsa-miR-4265, hsa-miR-30a-5p, hsa-miR-5197-5p, hsa-miR-2682-3p, hsa-miR-6840-3p, hsa-miR-4690-3p, hsa-miR-665, hsa-miR-6812-5p, hsa-miR-199b-5p, hsa-miR-7161-5p, hsa-miR-149-5p, hsa-miR-6864-3p, hsa-miR-214-5p, hsa-miR-548au-5p, hsa-miR-19b-3p, hsa-miR-3661, hsa-miR-372-5p, hsa-miR-629-3p,
hsa-miR-655-5p, hsa-miR-641, hsa-miR-4282, hsa-miR-302c-5p, hsa-miR-4428, hsa-miR-548am-5p, hsa-miR-4427, hsa-miR-4271, hsa-miR-548s, hsa-miR-181a-5p, hsa-miR-324-3p, hsa-miR-4320, hsa-miR-543, hsa-miR-8063, hsa-miR-548i, hsa-miR-450a-1-3p, hsa-miR-4520-3p, hsa-miR-339-5p, hsa-miR-6770-5p, hsa-miR-548ar-5p, hsa-miR-148b-3p, hsa-miR-1976, hsa-miR-125b-5p, hsa-miR-6745, hsa-miR-190a-3p,
hsa-miR-433-5p, hsa-miR-8073, hsa-miR-4535, hsa-miR-6782-5p, hsa-miR-4789-5p, hsa-miR-548at-5p, hsa-miR-3191-5p, hsa-miR-620, hsa-miR-6128, hsa-miR-3178, hsa-miR-140-5p, hsa-miR-6758-5p, hsa-miR-4434, hsa-miR-5187-3p, hsa-miR-221-3p, hsa-let-7d-5p, hsa-miR-8067, hsa-miR-424-5p, hsa-miR-4451, hsa-miR-4659b-3p, hsa-miR-2113, hsa-miR-548x-3p, hsa-miR-6780a-5p, hsa-miR-4644, hsa-miR-597-3p,
hsa-miR-185-5p, hsa-miR-325, hsa-miR-92a-2-5p, hsa-miR-548d-5p, hsa-miR-101-3p, hsa-miR-4458, hsa-miR-6727-3p, hsa-miR-3945, hsa-miR-6785-5p, hsa-miR-6878-5p, hsa-miR-3668, hsa-miR-4722-3p, hsa-miR-208a-5p, hsa-miR-4322, hsa-miR-101-5p, hsa-miR-607, hsa-miR-511-3p, hsa-miR-548o-5p, hsa-miR-4728-5p, hsa-miR-1260a, hsa-miR-367-3p, hsa-miR-4803, hsa-miR-3182, hsa-miR-548ad-5p, hsa-miR-642a-3p,
hsa-miR-6859-5p, hsa-miR-3689c, hsa-miR-3689d, hsa-miR-151a-5p, hsa-miR-548av-3p, hsa-miR-3124-3p, hsa-miR-4705, hsa-miR-625-5p, hsa-miR-4797-5p, hsa-miR-373-5p, hsa-miR-4635, hsa-let-7e-5p, hsa-miR-4638-3p

microRNA set: poly(A) binding (GO:0008143)
